PAK2 (p21 (RAC1) activated kinase 2)
Homo sapiens, KEA3, PhosphoSitePlus 2021 library

Content: substrates from PhosphoSitePlus

Substrates (16):
ABL1, H4C1, MAPK6, EIF4G1, PREX2, CALD1, ARHGAP15, PAK2, MYC, NF2, PXN, CASP7, SMAD2, HACE1, JUN, SORT1
